Organism: Homo sapiens
Source: Enrichr library Jensen COMPARTMENTS
Set type: proteins located in a subcellular compartment
Resource: http://compartments.jensenlab.org/

Genes (172):
A1BG, ADCY3, ANKRD54, ANOS1, ANP32A, ANTXR2, ATP6V0D1, AZIN2, BIN2, BIN3, BSCL2, CASR, CCAR1, CHIA, CLEC4C, CLPB, CLPP, COG6, CRIP3, CRLF1, CTTNBP2, CYB5A, CYP27A1, DARS1, DARS2,
DCAF6, DHX9, DIO3, EFS, ELAVL1, ELAVL2, EMP1, EPRS1, EXTL3, FAM20C, FBXW10, FBXW10B, FGD1, FKBP4, FOXP3, FPR2, FPR3, FZD9, GAD1, GALK1, GCAT, GLI3, GNS, GPR162, GREM2,
H1-1, HMG20B, HNRNPA1, HS3ST2, HSA-MIR-182-5P, HSA-MIR-542-5P, HSA-MIR-885-5P, HSCB, HSD11B2, HYLS1, ICOSLG, IL7R, KDM5D, KIFAP3, KIN, KIR2DL1, KIR2DL3, LRBA, LY86, MAT1A, MECP2, MMP8, MRPL58, NAA15, NCAM1,
NEGR1, NKRF, NOC2L, NPEPPS, NPPA, NPPB, NPTX2, NRL, OCM, OCM2, OSBPL2, OXT, PAPOLB, PCYT1A, PER1, PGPEP1, PHC3, PIEZO2, PKN2, PLEKHO1, PLS1, POLE2, POLI, PPARGC1B, PPP1R1B,
PPP1R8, PPP3R1, PRELP, PRF1, PRNA, RAD23B, RAD51, RHBDF1, RHNO1, RIT1, RNASE3, RNF112, RPL14, RPL26, RPS20, RPS7, RRM2, SCARNA13, SDCBP, SERPINI1, SFRP4, SFTPA1, SFTPA2, SGSH, SIX3,
SLC1A7, SLC24A1, SLC25A5, SLC45A2, SLC6A12, SLC6A13, SLC6A19, SLCO2A1, SMARCE1, SNHG14, SORD, SPI1, SPIN1, SPINK1, SRR, SRY, ST8SIA2, STAG1, SUGCT, TBC1D24, TBP, TCF20, TCOF1, TECRL, TFF3,
TKT, TNFAIP6, TNFSF15, TNNT1, TNPO1, TNPO2, TOP1, TRHR, TRIM47, TRN-GTT2, TTR, TWIST1, TWIST2, UAP1, UBAC1, UGDH, UHRF2, UTS2R, VIPR1, YBX3, ZBTB20, ZRANB3

Gene list: DNA bending complex
